# transient bullous dermolysis of the newborn

Organism: Mus musculus
Source: Alliance of Genome Resources disease annotations
Evidence codes: IEA electronic annotation

An epidermolysis bullosa dystrophica characterized by generalized blistering at birth that usually regresses by 6 to 24 months of age that has material basis in heterozygous, compound heterozygous or homozygous mutation in COL7A1 on chromosome 3p21.31.

Associated genes (1):
- Col7a1 (collagen, type VII, alpha 1): implicated via orthology, IEA based on COL7A1 (Hsa)

Identifier: DOID:0111345
Synonyms: DEB-BDN; DEB, bullous dermolysis of the newborn; dystrophic epidermolysis bullosa, dominant neonatal; dystrophic epidermolysis bullosa, neonatal; epidermolysis bullosa dystrophica, dominant neonatal form; epidermolysis bullosa dystrophica, neonatal form
Parent terms: is a autosomal recessive disease; is a epidermolysis bullosa dystrophica
